GO term: platelet maturation
Species: Canis lupus familiaris
Database: Gene Ontology annotations
Description: A developmental process, independent of morphogenetic (shape) change, that is required for a platelet to attain its fully functional state. A platelet is a non-nucleated disk-shaped cell formed by extrusion from megakaryocytes, found in the blood of all mammals, and mainly involved in blood coagulation.
Identifier: GO:0036345
Parent terms: is a cell maturation
Aspect: biological process
Evidence codes: IEA electronic annotation

Genes annotated directly (1):
- SLFN14 (schlafen family member 14): involved in, IEA
